Disease: autosomal recessive intellectual developmental disorder 77
Species: Homo sapiens
Database: Alliance of Genome Resources disease annotations
Description: An autosomal recessive intellectual developmental disorder that is characterized by global developmental delay with variably impaired cognitive development apparent from infancy and that has material basis in homozygous mutation in the CEP104 gene on chromosome 1p36.
Identifier: DOID:0081236
Synonyms: MRT77
Parent terms: is a autosomal recessive intellectual developmental disorder
Evidence codes: IAGP association of genotype and phenotype

Associated genes (1):
- CEP104 (centrosomal protein 104): implicated, IAGP
